Organism: Homo sapiens
Source: Harmonizome dataset GO Biological Process Annotations 2025
Set type: biological process
Association: gene-biological process associations from curated gene annotations
Measurement: association by literature curation

Genes (35):
DNAAF1, GLI2, ABCA3, PKD1, NKX2-1, BMP2, SHH, PROX1, WNT7B, FGFR2, CEBPA, WNT11, ZIC3, STRA6, CCDC39, BMPR2, ERRFI1, PDPN, BAG6, RCN3, PHF14, BMP4, FOXF1, FGF10, CCDC40,
RBP4, VEGFA, FOXJ1, LOXL3, SOX11, NPHP3, FGF7, CHI3L1, TCF21, ITGA3

Gene list: lung development
The process whose specific outcome is the progression of the lung over time, from its formation to the mature structure. In all air-breathing vertebrates the lungs are developed from the ventral wall of the oesophagus as a pouch which divides into two sacs. In amphibians and many reptiles the lungs retain very nearly this primitive sac-like character, but in the higher forms the connection with the esophagus becomes elongated into the windpipe and the inner walls of the sacs become more and more divided, until, in the mammals, the air spaces become minutely divided into tubes ending in small air cells, in the walls of which the blood circulates in a fine network of capillaries. In mammals the lungs are more or less divided into lobes, and each lung occupies a separate cavity in the thorax. (Gene Ontology, GO_0030324)
Link: http://amigo.geneontology.org/amigo/term/GO:0030324
